Organism: Homo sapiens
Source: Enrichr library PFOCR Pathways 2023
Set type: genes read from a pathway figure of a published paper
Resource: https://pfocr.wikipathways.org/

Genes (10):
APC, BCR, C3, C5, CD4, CD80, CD86, CR2, IFNG, TCN1

Set: PMC4559511 F2
Study: PMC4559511
